Organism: Homo sapiens
Source: Harmonizome dataset GeneSigDB Published Gene Signatures
Set type: PubMedID
Association: gene-PubMedID associations by PubMedID of publication reporting gene signature
Measurement: association by data aggregation

Genes (106):
- ANKLE2 (ankyrin repeat and LEM domain containing 2)
- ANXA2 (annexin A2)
- ANXA2P2 (annexin A2 pseudogene 2)
- APP (amyloid beta precursor protein)
- APRT (adenine phosphoribosyltransferase)
- ARHGEF4 (Rho guanine nucleotide exchange factor 4)
- ATF4 (activating transcription factor 4)
- ATP5F1E (ATP synthase F1 subunit epsilon)
- CALU (calumenin)
- CANT1 (calcium activated nucleotidase 1)
- CCDC69 (coiled-coil domain containing 69)
- CCNH (cyclin H)
- CEP135 (centrosomal protein 135)
- CHCHD7 (coiled-coil-helix-coiled-coil-helix domain containing 7)
- CHI3L2 (chitinase 3 like 2)
- COTL1 (coactosin like F-actin binding protein 1)
- CYB5R2 (cytochrome b5 reductase 2)
- DSN1 (DSN1 component of MIS12 kinetochore complex)
- EEF1B2P3 (eukaryotic translation elongation factor 1 beta 2 pseudogene 3)
- EIF3E (eukaryotic translation initiation factor 3 subunit E)
- EIF5A (eukaryotic translation initiation factor 5A)
- ELK3 (ETS transcription factor ELK3)
- ERCC6 (ERCC excision repair 6, chromatin remodeling factor)
- EXOC7 (exocyst complex component 7)
- FAM193A (family with sequence similarity 193 member A)
- FBL (fibrillarin rRNA 2'-O-methyltransferase)
- FCRL2 (Fc receptor like 2)
- HNRNPH3 (heterogeneous nuclear ribonucleoprotein H3)
- IGFBP7 (insulin like growth factor binding protein 7)
- ITPR3 (inositol 1,4,5-trisphosphate receptor type 3)
- LBX1 (ladybird homeobox 1)
- LMNB2 (lamin B2)
- MAML1 (mastermind like transcriptional coactivator 1)
- MARCHF6 (membrane associated ring-CH-type finger 6)
- MARS1 (methionyl-tRNA synthetase 1)
- MGST3 (microsomal glutathione S-transferase 3)
- MICAL2 (microtubule associated monooxygenase, calponin and LIM domain containing 2)
- MRPS33 (mitochondrial ribosomal protein S33)
- NAP1L1 (nucleosome assembly protein 1 like 1)
- NCAPH (non-SMC condensin I complex subunit H)
- NDUFB11 (NADH:ubiquinone oxidoreductase subunit B11)
- NMT2 (N-myristoyltransferase 2)
- NSMF (NMDA receptor synaptonuclear signaling and neuronal migration factor)
- PABPC1 (poly(A) binding protein cytoplasmic 1)
- PHB2 (prohibitin 2)
- PHF2 (PHD finger protein 2)
- PIDD1 (p53-induced death domain protein 1)
- PPP1R7 (protein phosphatase 1 regulatory subunit 7)
- PTP4A3 (protein tyrosine phosphatase 4A3)
- RFWD3 (ring finger and WD repeat domain 3)
- RHOB (ras homolog family member B)
- RIPOR1 (RHO family interacting cell polarization regulator 1)
- RLIM (ring finger protein, LIM domain interacting)
- RPL10A (ribosomal protein L10a)
- RPL13 (ribosomal protein L13)
- RPL18 (ribosomal protein L18)
- RPL22 (ribosomal protein L22)
- RPL24 (ribosomal protein L24)
- RPL27 (ribosomal protein L27)
- RPL30 (ribosomal protein L30)
- RPL31 (ribosomal protein L31)
- RPL37 (ribosomal protein L37)
- RPL9P7 (ribosomal protein L9 pseudogene 7)
- RPLP0 (ribosomal protein lateral stalk subunit P0)
- RPS10 (ribosomal protein S10)
- RPS10P2 (ribosomal protein S10 pseudogene 2)
- RPS11 (ribosomal protein S11)
- RPS15A (ribosomal protein S15a)
- RPS17 (ribosomal protein S17)
- RPS17P5 (ribosomal protein S17 pseudogene 5)
- RPS18 (ribosomal protein S18)
- RPS19 (ribosomal protein S19)
- RPS24 (ribosomal protein S24)
- RPS25 (ribosomal protein S25)
- RPS27 (ribosomal protein S27)
- RPS27A (ribosomal protein S27a)
- RPS28 (ribosomal protein S28)
- RPS29 (ribosomal protein S29)
- RPS3A (ribosomal protein S3A)
- RPS7 (ribosomal protein S7)
- S100A4 (S100 calcium binding protein A4)
- S100A6 (S100 calcium binding protein A6)
- SERP1 (stress associated endoplasmic reticulum protein 1)
- SLC28A1 (solute carrier family 28 member 1)
- SMARCA4 (SWI/SNF related BAF chromatin remodeling complex subunit ATPase 4)
- SNORA64 (small nucleolar RNA, H/ACA box 64)
- SNORA67 (small nucleolar RNA, H/ACA box 67)
- SNORA69 (small nucleolar RNA, H/ACA box 69)
- SNORA7A (small nucleolar RNA, H/ACA box 7A)
- SNORD35A (small nucleolar RNA, C/D box 35A)
- SNORD38A (small nucleolar RNA, C/D box 38A)
- SNORD54 (small nucleolar RNA, C/D box 54)
- SPINK2 (serine peptidase inhibitor Kazal type 2)
- ST6GALNAC4 (ST6 N-acetylgalactosaminide alpha-2,6-sialyltransferase 4)
- TBC1D9 (TBC1 domain family member 9)
- TERF2 (telomeric repeat binding factor 2)
- TMCO6 (transmembrane and coiled-coil domains 6)
- TMEM268 (transmembrane protein 268)
- TMSB10 (thymosin beta 10)
- TNS1 (tensin 1)
- TRIM16L (tripartite motif containing 16 like (pseudogene))
- TSPYL5 (TSPY like 5)
- TYROBP (transmembrane immune signaling adaptor TYROBP)
- UBA52 (ubiquitin A-52 residue ribosomal protein fusion product 1)
- UQCRB (ubiquinol-cytochrome c reductase binding protein)
- WBP1L (WW domain binding protein 1 like)

Gene list: 15257931-SuppTableC
Study: PMID:15257931
Link: http://genesigdb.org/genesigdb/signaturedetail.jsp?signatureId=15257931-SuppTableC
